Organism: Homo sapiens
Source: Alliance of Genome Resources disease annotations
Evidence codes: IAGP association of genotype and phenotype

Associated genes (1):
- CFAP45 (cilia and flagella associated protein 45): implicated, IAGP

Disease: visceral heterotaxy 11
A visceral heterotaxy that is characterized by a failure to generate normal left-right visceral asymmetry during embryogenesis, which can result in heterotaxy syndrome or situs inversus totalis and that has material basis in homozygous or compound heterozygous mutation in the CFAP45 gene on chromosome 1q23.
Identifier: DOID:0051025
Synonyms: autosomal visceral heterotaxy 11 with male infertility; HTX11; Visceral Heterotaxy 11, Autosomal
Parent terms: is a autosomal recessive disease; is a male infertility; is a Visceroatrial Heterotaxy, Autosomal Recessive
